Gene list: rt4
Species: Homo sapiens
Database: Harmonizome dataset HPA Cell Line Gene Expression Profiles
Description: Human urinary bladder transitional cell carcinoma; established from a recurrent well-differentiated transitional papillary tumor of the urinary bladder (clinical stage T2, histological grade G1, treated with gold grains 2 years earlier and diathermy after recurrence 10 months later) of a 63-year-old man in 1968. (BRENDA Tissue and Enzyme Source Ontology, BTO_0002870)
Set type: cell line
Association: gene-cell line associations by differential expression of gene across cell lines
Measurement: gene expression by RNA-seq

High expression (1216):
UPK1A, ZNF816, CCN6, BPGM, UGT1A10, ZNF83, BTBD7, GALNT1, ENTPD5, ZNF587B, ZNF28, CROT, ZNF321P, BCAT2, ZNF780B, DGKH, FYCO1, ZNF160, ZNF320, NFKBIA, ARHGAP35, RALGAPA2, MTMR2, COP1, ZNF765,
CDH26, VSIG2, UGT1A4, RAB11A, ACER2, TRAK1, PLIN4, ZNF813, SNRPA1, ERMP1, MAGIX, ZNF701, ZNF611, JMJD7, HMGCS2, ZC3H12A, ACOX1, VPS18, VPS29, ALAS1, LPCAT3, SGPL1, CUL3, BAG5, CASQ1,
PPP1R37, RHOBTB2, MAOA, CXCL17, LCOR, PDE8A, ZNF808, GCNT4, WHAMM, ZNF600, PEX13, RAB21, ZNF561, EIF4G2, TNFRSF21, ZNF226, GCN1, SLC38A4, FAR1, CSTB, TRAFD1, ZNF468, ACSF2, PPP1R12B, ZNF66,
GLTP, RNASE1, S100A2, WASHC2A, FAM162A, ZNF845, AP1B1, PKN2, EXOC6B, EFCAB14, ZNF440, FDFT1, ARHGAP5, ZNF823, ACSL1, ZNF180, BLCAP, RIPK1, RC3H1, KCNJ15, OPA3, ABCC5, GAREM1, MOB4, ZNF436,
GGNBP2, SRPK1, SLC14A1, POGK, AAK1, TNFAIP2, ZFYVE9, CYP2J2, PIK3R3, LACTB, ZNF812P, GYS1, AREL1, RPGRIP1, PPM1N, ZNF155, DENND4C, MAST4, HSD17B4, FAM174B, PLEKHS1, ZBTB1, MAP4K3, TMEM116, RBM45,
CD2AP, SPINK1, LRBA, TP63, CYB5A, WASHC2C, CAB39L, FRY, NIPAL4, EGLN3, HPGD, ZNF780A, ABCD3, RELCH, PPFIBP2, NFAT5, TCP11L2, CDH23, PCP4L1, MYO3B, NFE2L2, PIK3C2B, TMPRSS2, HCAR3, HCAR1,
MECOM, ZNF799, CAPN1, UBC, EXOC7, PBX4, KTN1, ABCA10, CTSE, LRRFIP1, ZNF432, IL1A, EPHB6, USP40, SLITRK6, USP3, IKZF2, SH3BP1, CHMP3, AHR, VSIG10, MACROD2, CTSH, LGALS4, CHP1,
ZBTB7C, ETV3, PHOSPHO2, HIGD1A, NAT1, ITGAV, CIMAP3, FLOT2, TBC1D2B, SEPTIN8, BTBD9, ALDH1L1, ZNF587, SOWAHC, ZNF443, NMD3, AP1G2, WASL, FAAH, PLXNA1, SLC25A16, S100A5, ZNF267, SHISA5, ERI1,
CENPP, SLC9A4, PLCE1, MYO6, DUOX1, ZNF224, BHLHE41, BCAS1, EOGT, ATP8B1, IQGAP1, SLC10A5, EIF5, SESTD1, ZDHHC3, CAPN8, TRPV6, DUSP16, TMEM87A, TUT7, UGT1A1, MPZL2, SRGAP3, RNF10, NADSYN1,
SLK, TRIM31, TMC4, VWA8, RTN2, MFAP3L, FBXL17, SHROOM1, CEP350, CYFIP1, LRRC1, UPK2, IDH1, ZNF525, PLPP1, TTC39B, ERP27, GCLC, TMEM45B, ADD1, TSPAN6, TBX6, HOOK2, ADGRF1, PSCA,
SPIDR, HCAR2, ACKR3, CFHR1, ABCA6, PLCXD2, PHLDB3, STX6, CDIN1, CSNK1G1, ARFGEF1, GJB2, PLEKHA7, SNX13, ZNF175, ITSN2, PGCKA1, PARP4, DTX4, C2orf66, NAGK, SH3YL1, EDARADD, UPK3B, JMJD7-PLA2G4B,
ATP2A2, MAPK6, SMAD3, PPP1R3B, ETFA, TJP2, ZNF223, FEM1C, ASAH1, CFH, ZNF552, DNAJA4, MYL12B, IL1RN, FOSL2, SPPL3, EPAS1, SIPA1L3, NT5C2, LDAF1, PHLPP1, PSMC6, NUMB, CHD8, PPP4R1,
PDK3, HOPX, CAPNS2, MTRNR2L8, ZNF347, SSH3, PTPN23, TSPAN1, TNFSF15, RDH13, TIGD2, TOX4, ANKRD50, NIPAL1, HAS3, ZNF398, BLTP3B, SLC44A4, SNCG, GNAQ, ZNF121, LMTK2, HNRNPA3, ST3GAL1, KLHL3,
AKAP7, ITCH, TRPM6, IRAK2, PTPN13, POF1B, AP5M1, MAP3K5, ZNF331, ZNF488, NIPA1, NYNRIN, HSD17B2, CCNG1, RAB15, AAGAB, PTK2, MSI2, ZDHHC20, CCNT2, TMEM64, YLPM1, ZNF417, ZNF737, TFCP2L1,
ZNF211, RHBDL2, ARK2N, TOGARAM1, APOL1, CD46, FAM78B, EHF, MADD, SDCBP2, PHAX, UGT1A3, ACOT11, ZNF207, ZNF766, ZNF350, GPATCH2, FSIP2, SLC67A2, SYPL1, ARL1, SLC44A3, DHRS2, GSKIP, EXPH5,
MOSPD1, COX7C, ZNF836, ABHD17C, MICAL2, SNX1, ZNF841, DENND6A, MOB3C, STRN4, KRT17, OAS3, ENTPD7, SLC9A1, VWF, CDC50B, THEM6, PGAP1, PPP2R5E, ZNF564, NNAT, KRT7, GBP3, SCNN1A, TRIM29,
GBP2, CYSTM1, C6orf163, APEH, ZNF148, ARHGAP27, SEMA4B, SLC20A1, TXNDC17, RNF149, HECTD1, ZNF222, PTGER4, PLEKHM1, CHRNA7, RNF128, MNAT1, AKAP19, USP31, NEK4, RAB8B, NPC2, GJB5, HMGCR, STK24,
TRAPPC6B, SLC16A5, GPD1L, SH3GL2, NCOA7, ASCC2, DST, GOLGB1, RAB5B, TMED2, NTAN1, NUDT4, SH3GLB1, RBM15B, PTPRR, AGAP3, TRIP11, NIPAL2, SLIT3, YPEL5, DGKA, STRN3, ZNG1F, SLC26A2, SPOCD1,
KLF3, SWAP70, GRHL3, CFAP44, FMR1, NEMF, SNRNP35, ZNF304, FRS2, FBP1, NRXN3, SCAF1, ZNF613, CD96, RASSF6, CLDN1, GOLGA3, CAPN13, ZC3H4, GPNMB, VPS13C, ZNF609, REV1, RAPH1, SYNJ2BP,
INPP1, PPIP5K1, SLC12A2, SBNO1, S100P, PKIA, CREBL2, PDLIM5, ZFYVE21, ADAM20, KLF5, CERT1, ZNF805, CEACAM1, GNPTAB, OVGP1, KCNJ14, ZNF619, TRPM4, ATXN1, MTMR3, DIS3L2, C2CD2, CNOT2, TMBIM1,
AXDND1, WSB2, SLC16A8, NDUFA10, RHCG, UGT1A6, CASK, COLCA1, SHH, AMIGO2, CNGA1, MUC20, REL, ANXA8L1, SYDE2, MICALL1, FAABTP, TBX3, COPG2, NAA25, SPPL2A, M1AP, PAPOLA, CMYA5, MKRN2OS,
UGT1A8, HOMEZ, ACAA1, GRHL1, AKR1C2, FXYD3, CCNG2, RBM5, MYLIP, MARK1, CALM1, MRTFB, ATXN10, RAB10, AKR1B1, ZFYVE26, DECR1, GMIP, VASP, DYNC1I2, KIF13A, ZNF562, INO80, CAPRIN2, ERO1A,
CTAGE4, NFKBIZ, GPX2, SPTLC2, CASP6, MAB21L3, LYPD3, UST, NHSL3, CYP4B1, GRAMD2B, PIR, FIG4, ORMDL2, ACTR3C, PLA2G4B, RASL11A, SNX14, TRIP4, NDUFB1, ELP2, TMPRSS4, SERINC5, APOL6, EHD4,
EEA1, NECTIN1, TRIM44, SEMA5A, RPL36AL, ZNF283, ZNF846, SLC8B1, ESR1, SFMBT1, AKT2, ITM2B, ZNF784, PARD6G, CXADR, ADIRF, WEE1, ITIH4, SMIM22, GMDS, STON1, ITGB6, DRAM1, ZNF57, ETV6,
PLEKHG6, TNKS, HIP1R, SIM2, GPR87, TUSC3, CYB561D1, RADX, CTAGE9, AGR2, IRF6, GRIP1, ARPC2, GBP4, AKR1C3, UNC119B, ADAM10, MYZAP, RAP2B, ACSL3, ANKRD22, MST1R, TRIM25, ITGB4, TXNRD3,
PLB1, STARD5, ANXA8, ARL15, NEDD4, STAM2, KLF8, TAOK1, WDR73, ALDH3A2, LMO3, IP6K2, SEMA3F, ZNF543, SF1, AMACR, SPAG9, ANKRD65, PIP4K2C, PIK3IP1, SULT1C2, ZNF776, NCKAP1, ARHGAP32, ANKLE2,
CDC42EP5, HDAC1, BLTP1, RARRES1, MAL, SUDS3, SLC23A2, POLG, FBXO34, UBD, ZNF551, SMAD2, VIPR1, CSMD1, PRKCH, ACTN4, MROH1, SYT16, FRRS1, MYCL, LYPD6, TESK2, PIGN, HOXA13, ZNF547,
ELK4, TGFBR3, ARHGAP23, PPARGC1B, NEDD4L, IL9R, SPG11, SFXN1, RALGAPB, SRSF5, C1RL, MAPK10, NR1H3, ANKDD1A, AQR, GORASP1, MGAT4B, STPG4, SPOPL, ZNF433, ZNF91, IQUB, NOX1, OVOL1, RNF141,
AGL, LYSET, DYNC1H1, ELF3, FBXO27, ARIH1, RHOU, RNF31, PIK3C2A, ARHGEF12, SLC44A1, ZNF641, FCHO2, MLEC, POFUT3, IHH, ZNF264, ZNF407, MTRNR2L2, BMP2, PPP1R12A, LYPD6B, HUS1, MBOAT7, SRC,
ZFP91-CNTF, PNKP, ELOVL1, PLXNB2, CDKL5, ZNHIT6, ITPKC, ABHD5, RRAGB, CAPN14, RGS12, SHC3, SERPINB5, TANC1, PNN, STK32A, STAP2, PTRHD1, WDR6, RAB38, TTLL5, LCLAT1, RIMS2, PPARG, COBLL1,
ZYG11B, PIP4P1, TIAM1, RFX2, TMEM87B, HERC6, PEPD, COL22A1, ATP2B1, BTBD1, GRHL2, ANKS1A, SCNN1G, SLC37A2, GUCY1A1, CHD2, MYRIP, ONECUT2, TMEM163, UGT1A7, GDE1, KLHDC2, SORL1, IGF1R, TUFT1,
FABP5, APOL2, CMTM6, ZNF675, PAX8, BRF1, RIOK3, LRRIQ4, MTCL1, NDUFS5, PDCL3, AACS, TC2N, SPTSSB, TWSG1, PLS1, SLC2A8, SCYL2, CP, TBC1D8, SRRM5, H4C16, KRTAP5-9, AP1S3, FRK,
ENTPD3, ORC4, CTAGE15, SIDT1, HNMT, KEL, MTF1, UVRAG, SESN3, SERINC2, MDM4, RPS28, FHDC1, RAP1B, PIWIL1, UPK1B, FAT2, ZNF528, SLC29A3, STYK1, POU5F1, SF3B1, DBI, CD9, LRATD1,
PLCH2, SUPT5H, TMEM168, NUDT14, TBK1, RABGAP1L, TLR2, PROM2, INSR, GAN, UQCRFS1, PSMA6, TPCN1, RAI14, MMP19, XPO7, ZNF749, LIMCH1, C19orf18, MKNK1, C2CD4A, DPH6, ATP5F1A, QTMAN, ALDH3A1,
PATJ, ARFGEF3, LRP11, DHRS4-AS1, ZNF426, SLC4A11, ATP2C2, SYTL4, DUOXA1, CYP2D6, C2orf15, STOX1, LNX1, PDXK, FGGY, UEVLD, NBN, FBLN1, MON2, DNAJC13, ERICH6B, ZNF20, SLC39A9, TCAIM, ZFAND3,
TOP2B, FSIP1, S1PR5, FAM3B, ZNF585B, KRT13, MCCC1, HLCS, PIK3R1, ALS2CL, GPKOW, CHMP4B, TRIM33, TMEM260, TSPAN12, IDE, CDC42BPA, DPP8, ODF2L, TRIP12, GIPC1, KRT20, CGN, PAF1, INO80D,
FARP2, BCL10, HSD17B14, WDR77, ASB7, PRKD2, KPNA6, SELENOI, ZNF750, MMRN2, ZNF256, SFT2D2, PLA2G2F, KDM6A, ZNF658, EVPL, TMC7, KCNH5, HUWE1, PPP1R13L, RHOV, MYO9A, PAMR1, SMIM5, TMEM40,
ZNF217, ZNF8, SC5D, MERTK, TINF2, PRKAA1, CDH1, SIX4, RAPSN, STK38, EPN3, LIMK2, LMNTD1, CTAGE6, ARHGAP42, TACSTD2, MTMR7, ZFX, GATM, PAWR, SOWAHB, DAPK1, IRF3, STON2, ZNF383,
SLC9A2, EXOC6, PABPC4, DNM2, CYRIA, CXorf38, CTNNB1, TBC1D3F, KDM5A, OTUD7B, ACTG2, ETHE1, MFSD8, CCDC68, SCCPDH, GATA3, MAP3K8, LDHB, PTK6, FBXO25, PADI3, COL4A4, PGGT1B, GSR, EVI5,
TMEM63A, TLE2, STX12, INPP4A, WDR20, CSTA, MYH9, RXRA, FGFR3, KRR1, EPS8L1, STK11, ZNF140, ARHGAP6, RPS18, UQCR10, FAM13A, RSPO1, USP47, ZFYVE16, AVL9, GNB5, HADH, IFNGR1, ZBED5,
ZMYND11, FZD4, RAB25, VPS53, ZDHHC7, MTMR10, LGALS8, ZNF708, EMP2, ZBED6, SACK1A, SYT7, STRN, BCAS3, CERS6, SGPP2, COL17A1, FSBP, CTAGE8, HIF1AN, ALOX5, PABPC1, LENG8, ACVR2A, MANSC1,
MYD88, HNRNPCL1, C1QTNF6, PPP1CB, S100A11, DIPK2A, KCNS3, TMT1A, CRYBG1, PXYLP1, AFF4, ZNF680, CNOT12, B3GNT3, PCYT2, GJB7, CSNK1A1, GGT6, HS3ST5, ZNF597, ZNF791, VPS35, WDR72, KIT, SMAD5,
UNC45A, RAB11FIP4, ADAM32, TBC1D3C, ACADSB, GALNT4, CLCA2, SPRING1, PSEN1, BAIAP3, CAPRIN1, ZNG1A, HIBCH, SLC39A6, B3GALNT1, TAS2R31, AQP3, RNF19A, OAS1, PTGR1, ACSL5, GNA14, RGL3, MARCHF7, USP8,
MOCOS, ST3GAL5, ATF7IP, ACKR2, C14orf39, ERICH5, ZNF774, ATP5MF-PTCD1, CHRFAM7A, TRPM7, PTP4A2, NPAS2, TRIM32, ZNF100, VGLL1, GHRL, EXOC4, YTHDF3, CREG2, VPS13A, ZXDB, AP3B2, XIAP, DUOX2, TOX3,
STAG2, STX3, MYH14, SP6, TOB1, TEP1, LAMC2, CENATAC, PTPN4, ASCC3, SPDYE2B, ABCC4, SGK2, ZDHHC5, PSTPIP2, NAA50, RPL13A, FOXA1, DDX47, NECTIN4, CDH8, ENGASE, CDYL2, WIPF2, FNIP1,
THRB, AGPAT3, EEIG1, IBTK, SRPX2, MAGEA9, SRSF9, CYP4F11, LMO4, RPS27A, PPP2R2A, SLMAP, CDC42SE1, FAM199X, ATP11C, UBBP4, DQX1, PHLDA3, TBC1D2, DNPEP, MAGEA9B, GIGYF2, PPP1R13B, RASEF, MAN2C1,
PRRG2, TGIF1, MSRB1, CYP51A1, CDC42BPB, SEMA6A, MDM2, SCN5A, FAM110C, ABCA9, NLRP7, SUMO4, SAMD12, MYL5, CPA5, KLF10, TMEM97, SLTM, GSTO2, TBC1D3H, LGMN, ABCC3, MCC, CA12, SLC25A35,
SUCO, CALM3, MTX2, ARB2A, ZFP30, MFSD6, SLC22A23, TBC1D30, ZNF480, MAPK13, ACP6, SNX27, IGFBP5, NTN4, NEDD8, ANO6, NR1D2, CDH3, B4GALT4, BNIP2, LHFPL2, EI24, MGST1, RPH3AL, TYW5,
TACC3, KCNS2, PPP1R3C, RAPGEFL1, HNRNPH2, RDH16, KCNMB4, SLC4A4, PPP2R2B, GARIN1A, OTULINL, ILDR1, L2HGDH, OSBPL2, ZNRF2, DYRK2

Low expression (1420):
PDCL, PDXP, RRM2, CERK, POU6F1, SHOX2, HS3ST3B1, TLDC2, ANK2, DCP1B, H2BC17, DIRAS1, PEAR1, THAP3, CD14, IFITM1, SELPLG, DNM1, DPF3, IFI27L1, PIK3CD, CTH, KCNAB2, BRSK1, PLEKHA4,
PLCB2, ATP6V1G2, RAB37, PARVB, H2BC15, GPATCH3, FBXO42, TCAP, CDNF, CNPY4, ZNF764, TBP, MAD2L2, PTTG1, CENPA, ST6GALNAC4, TRIM73, GRAMD1A, FBXL9P, CEP85, MRPL28, B3GAT3, ANKRD13C-DT, RUMY1, ANKRD37,
IFI6, ARSK, EFCAB12, FAM216A, KIAA2013, STMN1, ZNF174, TGFBR1, CD320, ZNF213, FLYWCH2, ARRDC1-AS1, SKA1, LIX1L, NKAP, MSN, NEIL3, MIIP, RIOK2, NUDC, CDADC1, RHEBL1, PTCD1, GPANK1, SIK3,
SPHK2, NUF2, RNF40, CDK11B, HMMR, CNTNAP1, DNAAF8, PKMYT1, ST6GALNAC6, SRM, SLC16A1, DPM2, MXI1, FLYWCH1, PAGR1, CMC4, STXBP1, TEDC2, RNF166, SACS, CUTA, MRPL18, BCORL1, AURKAIP1, CEP19,
SRGAP2, SSU72, EMC1, ZBTB17, POLR3G, PRDX4, DEGS1, RUMY4, TIPE1, COQ10A, EMP3, INO80E, PLK1, SLC4A1AP, ANXA6, HYAL3, MBD1, ZCWPW2, CCDC163, ADA, BBS7, GTSE1, METTL26, KCNC4, NUDCD2,
HCFC1R1, CDC25B, EXOSC10, MRTO4, MLST8, SLC25A22, PPOX, ACAP1, PER1, LETM2, HIRIP3, ZNF782, ELAPOR1, SMIM11, NSL1, TMEM25, ENO1, MEPCE, JMJD6, POLG2, BANP, PSMB1, NPHP4, SCNN1D, SUGCT,
PLTP, LRRC7, C20orf144, H4C3, IGFBP7, MFNG, AMDHD1, LINC01119, WNT5B, CD37, PCDHGA11, ALDH8A1, SPON2, CD160, MN1, SLC26A4, CHRNE, ADAMTS6, CD4, TMEM236, TLCD3B, CREB3L1, CD72, VASN, GRAMD1B,
VCAN, KCTD5, ZSWIM3, SCNM1, SLC7A5, CXCR5, CKS2, AP1S2, SAP30, PKN1, FKBPL, AHRR, FAAP20, RIC8A, REXO4, HELQ, PRPF18, SOX12, HSPA13, TAF6, SPINDOC, HP1BP3, THRA, PIDD1, RNPS1,
OGG1, PIP4K2A, PDCD2, CARMIL2, CCDC43, SLF1, ZMYND10, ZNF771, ZNF684, ME2, JUND, ZDHHC18, TMEM208, TMEM201, SCAND1, B3GALT6, NOL7, CAPN15, WDR24, CCDC28B, SDF4, GTF3A, FHOD1, PARK7, TUT1,
LNP1, PAQR4, SLC9D1, CD99L2, RELT, IFRD1, KATNAL1, SIRT1, FAM120C, CENPF, SAPCD1, IFT80, NDOR1, TMEM50A, EFNA3, STX2, CEP43, C1orf159, ZNF688, TARS2, SURF6, CCDC85B, RAB11FIP3, RUMY2, RUMY3,
CCDC117, VKORC1L1, ABCD1, FBF1, SCLY, TBC1D31, JADE1, TMEM222, NT5M, UBIAD1, QSOX2, PRR7, POMT1, FSTL3, DEAF1, NAF1, CDK5RAP2, DFFB, TTC9C, ARL13B, KCTD6, TPX2, MXD3, ITGA4, MAGEH1,
MAGEE1, FAM20C, OLFML3, CERKL, ODAD3, GNG2, H3C2, THY1, KIF17, CCR10, RCN3, EPHB1, WDR86, CORO2B, C21orf140, GRIN2D, A1BG, GFPT2, ADAMTSL5, FBLN2, PALD1, NUDT7, ELMO1, PCDHB2, UCN,
NELL2, CCDC116, ZMAT1, PCDHB15, CLDN5, HMCN1, AGAP2-AS1, PIWIL2, SAMD14, HSDL2-AS1, KCNQ4, PRELID3A, TGFBR3L, UBAC1, SDHB, CEP170, FAM227B, PDPK1, POLE4, VCF2, TAP2, TMEM106A, CEP57L1, MPV17L2, ITGB2,
CDKN2D, INTS11, MPG, ACAA2, EXOSC9, UBE2J2, PLEKHM2, RCE1, LYSMD1, EIF4EBP1, ERCC4, DNAJC14, ZC3HC1, PMPCA, HECW2, TBL3, KIF22, ZNF674, CDC123, NR3C1, NUBP2, NTMT1, SH2B1, PIM2, EMC6,
SAXO4, PREB, CENPW, NABP2, MAPK11, SNRNP27, NOC2L, NKIRAS2, BABAM1, SZRD1, LTBP4, DNAJB9, FXR1, TGIF2-RAB5IF, HSPBAP1, DLEU1, NUDT17, CES3, TSR3, MIB2, SNAPC2, EME1, SLC3A2, RASGRF2, MAPRE2,
CMSS1, CDCA5, MPLKIP, NME4, IFT122, MED27, MBLAC2, NOAZFP, LRFN4, TAF4B, LIME1, DNASE1, ACTR5, FUNDC2, LSM4, ELK1, YPEL1, HMGN2, HAX1, POLR3E, RBM42, IL16, MRGBP, UQCC4, GTF2H4,
DBP, INCENP, CDC23, GATD1, ZNRD2, FSD1L, PANK4, FAM229B, URM1, CTU2, AURKA, SNU13, DPF2, ZNF789, SELENOH, MEX3B, SNUPN, PROS1, B3GNT1, TCP1, CDK6, PPID, ZDHHC16, CEP44, ZNF768,
RSRP1, CCDC81, ZNHIT1, ANKS1B, COL1A2, DOCK2, DSC3, GEM, RNF112, ARHGAP24, PEAK3, RND2, DACT3, CABP7, MMP9, TAFA2, EPCIP-AS1, DNAH6, NLRP11, DNAH11, PCDH9, PLSCR4, SSTR2, BGLAP, CCL2,
AZGP1, PLXDC1, TNNI3, PCDHB8, CELF2, ADAMTS4, ACTL8, PCDHB16, ZNF280B, SLC12A5, PPM1E, SERPING1, BATF3, SLC2A4, BGN, IL21R, RAB4B-EGLN2, SSNA1, DSN1, LZIC, MAST3, NSMCE1, MND1, UNKL, BSCL2,
XTBD1, H4C5, RPGRIP1L, KCNAB1, UBQLN1, ALG3, RBBP5, RMND1, KYAT1, FAU, PCDHGB7, CDC25C, SETD6, OSTC, PA2G4, PSMD13, NTHL1, BIN1, AAR2, BIRC5, UBE2I, ALDH1L2, PSME3IP1, ZBTB48, ERI3,
DNAJB5, CTDNEP1, E2F2, COL6A3, HDAC5, TMEM242, SMAD4, ZNF598, RNF5, TAF5, FAM186B, BBS12, RHBDD3, KAT14, PSMB7, THAP7, AGTRAP, OPRL1, ST3GAL6, PGD, PPP1R18, NFATC2, XXYLT1, BRF2, STX1B,
ATP8B2, OGFOD1, CUEDC2, ENKD1, PHF7, PACC1, NRBF2, ITGA2B, SIRT3, MYLK2, BORCS5, UIMC1, TSPAN4, NEK2, ZBTB20, CALM2, UBE4B, PEX10, BNIP1, CCNA2, RHCE, RABGEF1, GARIN2, VIM, ZC4H2,
PNMA1, H1-4, TRABD2A, ITGA9, MZB1, FTCDNL1, CLMP, RTN1, DCN, SCN1B, AFF3, PLAC1, TMEM169, EFHD1, MKRN3, HS3ST3A1, APBA2, TSPAN18, AK8, GPER1, CBFA2T3, RADIL, KCNH3, PADI2, KCNK12,
SELENBP1, ADAMTS12, TENM1, CHRNB2, PLXNA4, FBXL16, NRXN2, GNRHR, COL15A1, LUM, SLC39A5, FLI1, MEI1, NINJ2, CLSTN2, CDKN2B, HES7, HAVCR2, CELF5, COBL, ALOX12, RENBP, NECAB1, MYT1L, NRN1,
RNF150, ATP13A4, RAB41, HOXC4, CXCL12, RSPH14, OAT, SAMD11, CHURC1-FNTB, KIF5A, ACSL6, NEURL1, DLEU7, NFASC, C21orf58, C1orf162, GOLIM4, TRAF7, AXIN1, ECM1, AP4B1, ARL2BP, CDC20, ZMAT5, AMPD2,
HAGHL, PHF19, PPAN-P2RY11, MAP3K12, SNAI1, PREX1, P3H1, LRWD1, E4F1, UCK1, FMO4, AHDC1, HSD17B8, DBF4B, ITGB3BP, DDOST, PIN1, MAMSTR, IGDCC4, EMILIN1, SAC3D1, CENPS, CAMTA1, KLHL21, SEPHS1,
C11orf58, TMEM80, KIF2C, ESS2, TMEM203, NRSN2, BET1L, IQCC, RSRC1, BABAM2, FAM220A, NAALAD2, MRPL55, RPL17-C18orf32, H2BC18, INTS5, STX5, HINT2, SLC43A1, MICOS10, RFC4, ENTREP3, UBXN11, RASSF1, WDTC1,
POLDIP3, EPRS1, WRAP53, NUMBL, MDC1, FAM161A, DVL1, SLC25A14, NCAPH2, KLF9, LAGE3, APC2, CACNA2D2, CENPE, NME7, MEX3C, TUBA8, POU2F2, TRIM9, MAP3K4, HAGH, SLC39A14, CNTROB, RNF208, MAPK12,
KIFC1, NEMP1, ADPRHL1, ARRB2, KBTBD3, SSC5D, PIP5KL1, TRIM46, AAAS, ATXN7L2, USPL1, TSC2, PSD, PLIN3, CCNF, NCAPG, SF3B5, FCHO1, STARD4, KAT6B, SP4, SYNGR3, THOC6, JAM2, RALY,
TBL2, WASF2, ZCCHC8, ILKAP, DCLRE1B, OSGEPL1, GALK1, H4C11, TYMP, KIFAP3, SPOP, GEMIN2, RAB3A, DXO, HDDC2, SYNE4, CAPZB, MYBL2, B4GALT3, CXXC1, PLK3, TRIM36, CLUL1, ANKDD1B, YBX2,
FUOM, ADGRD1, NR5A2, SRSF12, LINC02901, LY96, PTPN22, TEX15, LRRK2, GRIN3B, RASGRP2, NEGR1, SLC6A16, GOLGA6A, UGT8, AQP6, CALCRL, ABHD1, TRPM2, GALNT16, CACNA2D4, ANGPTL6, CD22, MAFA, ST8SIA4,
BTBD18, FGF5, LVRN, ZAP70, TSHZ3, PRDM12, COPZ2, HCST, INA, CXCL2, CNN1, COL8A1, PCDHB3, H2AC12, PDE6G, ENPP2, KLHL32, TMEM59L, RAB42, TMEM92, CDKN2A, CNTN1, KCNQ5, HTRA3, TNNC2,
SCUBE1, CETN3, UBL7, TEKTIP1, MSH5, LAS1L, CCDC137, LRRC56, CDIP1, FBXO43, PGP, TRIM65, ITGA7, GKAP1, UPF3B, PDGFRB, NDUFB6, MT1X, ARHGAP33, AMER1, CHEK2, FOXRED1, FAAP24, CCDC86, SNRPC,
PIK3R2, NSMF, ZBTB49, ZNF182, TMSB10, ANKRD54, PAM16, DLEU2L, NDUFB10, TAS2R5, EVL, FAM171A1, SMC2, EMD, TEX10, SIRT4, TMEM186, PHAF1, LIN52, SLC43A3, TIGD7, PPFIA4, SYF2, ZCCHC4, CFAP70,
GLIS2, DDX19A, ZNF263, PNPLA2, NPIPB11, NTPCR, MTHFD1L, GEMIN6, ZCWPW1, SENP5, NRF1, RPUSD3, PHRF1, GNPAT, ZRANB3, PSPH, C17orf67, CKS1B, GCDH, CHST11, DYNLRB1, NUDT5, STARD9, MRPS16, MRPL44,
HESX1, NAA80, NR4A1, EVA1B, SLC41A2, CIZ1, NIPSNAP3A, RPS26, TCFL5, CERS4, HSF2, TTC33, B4GALNT1, ST6GAL1, XPO6, CPNE7, BCL7C, MINAR1, RPSA2, GTF2F2, KIF21B, INTS12, COXFA4L2, ORC6, ATP2A1,
KATNB1, S100PBP, CDK11A, FBXO10, ABHD8, RPUSD1, LMAN2L, VAMP4, APOE, SLC2A14, CCDC183, GNB1, MIS18A, TBPL1, SRA1, HDGF, UBE2S, TXNL4B, ALKBH5, SLC29A1, SLC17A7, PUSL1, MEF2B, MYL6B, MAPDA,
ATF1, CCDC106, TFIP11, PCMT1, EXOSC6, SEC31B, NECAP2, TMX4, SNX15, WDR53, SUMF2, SHCBP1, GLI1, HMGA1, TIAM2, EID2B, PPP1R3F, BANF1, MBD4, LIAS, TSSK6, ALPL, SYT5, PLAC8L1, CNRIP1,
INSYN2B, SIGLEC10, LRRC4, PLCL1, PRDM5, CCDC181, OSCAR, TRIM50, CD52, CD53, ZNF788P, NACAD, CDRT15P3, CYP46A1, KANK3, SH2D3C, TSPEAR-AS2, POU3F2, SLCO5A1, NCAM1, SLC67A1-AS, GRIK1, GREM1, KIF1A, CD226,
NFE2, FLT1, GRPR, SDK2, GALR2, MRC1, TMEM121, STC1, DTNA, SLC3A1, SLC5A11, OLFM1, LILRB3, SHC2, SH2D6, ZNF469, INHBC, CAMKV, CACNA1G, CHRD, GAS1, S1PR1, DTX1, CFAP43, FAM186A,
PPP1R16B, ARMC12, RASD2, TMPRSS6, ROPN1L, ODF2, SLC35E2B, WDR41, OXSM, SCLT1, YIPF4, XPOT, CFAP53, MUSTN1, ATP2B4, RASA3, SGTB, EIF2B3, HPCAL1, NMNAT1, ZMYND19, LINC01547, MZT1, RNH1, UBXN1,
DYRK3, AP1M1, KIF18A, THAP6, RPL9, ACTL6A, MAGED2, USP25, PIERCE2, ANAPC10, RAC3, LRCH4, RPSA, RPS12, CALHM2, NT5DC2, TTF1, ZNF200, WRAP73, COMMD9, GFER, COG8, SDE2, PITHD1, DESI1,
COL11A2, DCUN1D2, GSTP1, KATNA1, VWA7, ANAPC2, SLX4, LUC7L, CDON, SEC61B, MSRB2, LGALS1, TUBE1, TOR4A, PRR14, MTBP, THAP1, DOLPP1, ZNF318, BRAT1, ADORA2A, MMP23B, ATP5MC1, SWI5, TNFRSF10C,
MEAF6, PRPF4, PTCH2, DERL2, SSR2, NOTCH4, ATAD3A, WDR46, ZNF2, LRRC23, SLC25A33, TAOK2, EIF1AD, ITPRIP, POC5, PCDHGA6, ATF2, MTRFR, MCM5, RUSF1, SLC22A4, ICAM1, NAIF1, TSPAN3, MTHFD2,
AGBL5, PREPL, ETFBKMT, RER1, KLRG1, ASB6, C10orf88, OSBPL6, HSPA14, SGO2, RIMBP3C, FADS2, GJC2, PHF23, DDAH2, RCC2, KREMEN2, ANKRD34A, CKLF-CMTM1, GPHRA, SLC25A37, SNRPA, NDUFB8, GLE1, TERF2,
PPP1R9B, ADO, DRP2, POLR1E, DNAJC6, PECR, MTFR1L, CPLANE2, DIXDC1, COX17, DNASE1L2, MON1A, TMEM81, PLOD1, NFKBIL1, SHANK1, ESPNL, CYTH4, H1-3, NTN3, RBM24, LRRC15, KLK14, RGCC, ABHD12B,
KCNN1, SORCS2, LYL1, CDH11, IGFALS, RTBDN, CDHR5, DNAI7, KCNK9, EDNRB, ACE, ELN, PRRX1, FITM1, KCNJ10, BIN2, STK32B, ADAMTS14, MEIG1, ITPRIPL1, ABCG4, NCKAP1L, HLA-DPB1, DNALI1, CACNA1H,
MUC5B, NUP210L, DCDC1, GFRA1, GFRA3, SLC5A2, MYO7B, CLDN6, FCGR2A, SEMA3D, RASAL3, GDF1, LRRN4CL, PTPN7, CUTC, SLX9, ZNF646, APBB1IP, POLM, ZC3H10, HSPB6, ZRSR2, PTGS1, TBXAS1, TNFSF4,
ARMCX6, COPS7B, DRAP1, MED19, UNC5CL, EXOSC1, CCDC74B, MTNAP1, CCDC22, STOM, ATP8B3, BET1, ZBED8, IFITM2, MAP1LC3B, CENPL, BRMS1, CHST12, RUVBL1, CFAP119, NOL4L, CHN1, ASIC1, POLR3GL, ABRAXAS2,
SATL1, KNSTRN, CEP20, PMEPA1, DHODH, ZNF500, CEP164, PRPF19, VPS72, FBXO30, CHTF8, DISC1, ABL2, ANXA5, MTCL3, JMJD8, PFDN2, TNNT1, SBSPON, OGFRL1, TMEM52, INO80B, SETD4, FXR2, SIGMAR1,
SLC7A1, ZNF689, AKR7A2, IMPDH1, WDR27, RMI1, FAM131A, ATG4C, ACOT7, POFUT2, METTL22, PPM1K, ERMARD, MUL1, PRPF38A, H1-10, YME1L1, MPST, CAMK4, RSPH10B, PRSS53, NOL12, RTF2, GNAZ, TPRA1,
PIGX, LARS1, DLG4, ROBO4, SPATA33, UTRN, ASPSCR1, SCG5, EIF2B1, MELTF, AIP, MARS1, FBXL13, PFDN6, RHOT1, PIP5K1A, WDR25, CLPP, RTTN, RIMBP3B, CDPF1, KIF14, MEF2D, C12orf75, ATOSB,
WIPF1, MIR3654, TPGS1, UBFD1, DNAJC1, SIPA1, UBTF, CIAO3, MMD, TAS1R3, TYMSOS, GPATCH11, PELP1, RRP8, MYADM, IARS1, PIH1D2, UAP1, TTI2, HIPK2, FTSJ1, C2CD2L, SPARC, TAF3, LRRC47,
ELL3, NUTM2A, RAP2A, FBXL6, BUD31, ARHGAP17, CCDC126, FAM43A, ZCRB1, TERF2IP, TGDS, COL5A1, KLHL17, EXOSC8, FAM53C, NMT2, AARS1, IRX5, SMC4, FAM27E3, IFT38, HAPSTR1, ACSS3, SERPINB2, POU4F1,
WDR17, CD247, AFF2, VAV1, KCNV2, KCNN3, ISLR, NEDD8-MDP1, CYS1, TAF7L, PYCARD-AS1, NAALADL1, PHYHIP, SULF1, EBF1, PHOSPHO1, CYP19A1, NAP1L2, RTN4RL1, LRTM3, NXF3, TEX56P, CD33, FXYD6, CYGB,
HIGD1B, SGCD, BDNF, JCHAIN, ERC2, HLA-DRB5, LRRC66, NUDT11, CCDC38, KCNE4, TNFRSF8, SFTPB, ADAMTSL1, LYNX1, TAL2, MIR9-1HG, GFAP, SYNPO2L, CNTNAP2, TMEM151A, PDIA2, CELF4, ADAMTS2, PLEK, LILRA6,
CCDC110, NTRK1, FAM27D1, FAM124A, HOXC8, ARHGEF33, TACR1, ASIC4, GYG2, SYT13, BDKRB2, C3AR1, DENND2A, ZNF521, GYPC, NADK, TRAF2, DNAJA3, KLHL20, PPIH
